Organism: Mus musculus
Source: miEAA, miRTarBase mature

microRNAs (8):
- mmu-miR-466e-3p
- mmu-miR-466a-3p
- mmu-miR-466n-3p
- mmu-miR-297b-3p
- mmu-miR-466d-3p
- mmu-miR-669m-3p
- mmu-miR-467g
- mmu-miR-323-3p

microRNA set: Twist2
